Organism: Canis lupus familiaris
Source: Gene Ontology annotations
Aspect: cellular component
Evidence codes: IEA electronic annotation

Genes annotated directly (1):
- SNX32 (sorting nexin 32): part of, IEA

GO term: retromer, tubulation complex
The dimeric subcomplex of the retromer, believed to be peripherally associated with the membrane. This dimeric complex is responsible for remodeling endosomal membranes to form a tube-structure to which cargo molecules are selected for recycling. The budding yeast complex comprises Vps5p and Vps17p, and may contain multiple copies of a Vps5p/Vps17p dimer. The mammalian complex contains SNX1 or SNX2 dimerized with SNX5 or SNX6.
Identifier: GO:0030905
Synonyms: heterodimeric membrane-deforming retromer subcomplex; retromer complex, outer shell; SNX-BAR dimer
Parent terms: is a membrane protein complex; part of retromer complex
